SCRN2 (Homo sapiens): relations recorded in curated interaction databases

SCRN2 interacts with ALKBH5 (BioGRID) [PMID 35831314]; CAMK2D (BioGRID) [PMID 26186194]; CCS (IntAct/BioGRID) [PMID 26186194, 28514442]; CTBP1 (BioGRID) [PMID 36688959]; DBF4B (BioGRID) [PMID 33961781]; DCAF10 (BioGRID) [PMID 26186194]; HARS2 (BioGRID) [PMID 35831314]; IFI30 (BioGRID) [PMID 33961781]; KAT5 (IntAct/BioGRID) [PMID 32296183]; KCTD3 (BioGRID) [PMID 26186194]; MAPKAPK3 (BioGRID) [PMID 35831314]; MARCKSL1 (IntAct/BioGRID) [PMID 28514442, 33961781]; MEOX2 (BioGRID) [PMID 32296183]; NENF (BioGRID) [PMID 35831314]; NFKBIA (IntAct/BioGRID) [PMID 26186194, 28514442, 33961781]; PABIR2 (IntAct/BioGRID) [PMID 26186194, 28514442]; PDPK1 (IntAct/BioGRID) [PMID 28514442]; PEX5 (IntAct/BioGRID) [PMID 32296183]; PRRC2B (IntAct/BioGRID) [PMID 26186194, 28514442]; SCRN1 (BioGRID) [PMID 33961781]; SOX2 (IntAct/BioGRID) [PMID 28514442, 33961781]; TAS2R41 (IntAct/BioGRID) [PMID 26186194, 28514442]; TERF2IP (IntAct/BioGRID) [PMID 21044950]; TINF2 (IntAct/BioGRID) [PMID 21044950]; TOM1L1 (BioGRID) [PMID 35831314].
SCRN2 interacts with TRIM67 (BioGRID) [PMID 36215168]; UBQLN2 (BioGRID) [PMID 33277362]; XRN1 (IntAct/BioGRID) [PMID 26186194, 28514442]; XYLB (BioGRID) [PMID 26344197].